microRNA set: KATNAL1
Species: Homo sapiens
Database: miEAA, NPInter mature

microRNAs (10):
- hsa-miR-200a-3p
- hsa-miR-548j-5p
- hsa-miR-141-3p
- hsa-miR-1323
- hsa-miR-548h-5p
- hsa-miR-3192-5p
- hsa-miR-574-3p
- hsa-miR-200c-3p
- hsa-miR-200b-3p
- hsa-miR-429
